GO term: triglyceride acyl-chain remodeling
Species: Macaca mulatta
Database: Gene Ontology annotations
Description: Remodeling the acyl chains of triacylglycerol, through sequential deacylation and re-acylation reactions, to generate triacylglycerol containing different types of fatty acid acyl chains.
Identifier: GO:0036153
Synonyms: triacylglycerol acyl-chain remodeling; triglyceride acyl-chain remodelling
Parent terms: is a triglyceride metabolic process; is a acylglycerol acyl-chain remodeling
Aspect: biological process
Evidence codes: IEA electronic annotation

Genes annotated directly (1):
- PNPLA3 (patatin like phospholipase domain containing 3): involved in, IEA
